Organism: Rattus norvegicus
Source: miEAA, GO Annotations indirect mature

microRNAs (5):
- rno-miR-141-3p
- rno-miR-146a-5p
- rno-miR-181c-5p
- rno-miR-199a-5p
- rno-miR-27a-3p

microRNA set: toll-like receptor 4 signaling pathway (GO:0034142)
